# fatty acid elongase activity

Organism: Schizosaccharomyces pombe
Source: Gene Ontology annotations
Aspect: molecular function
Evidence codes: IBA biological aspect of ancestor; IEA electronic annotation; IMP mutant phenotype; ISS sequence or structural similarity

Catalysis of the reaction: a very-long-chain acyl-CoA + H+ + malonyl-CoA = a very-long-chain 3-oxoacyl-CoA + CO2 + CoA. This reaction is the first (condensation) step of the four-step fatty acid elongation cycle in the endoplasmic reticulum that extends fatty acids of C-16 or longer with an additional 2-C unit.

Genes annotated directly (2):
- elo1 (fatty acid elongase Elo1): enables, IEA; ISS; IBA
- elo2 (fatty acid elongase Elo2): enables, IMP (part of sphingolipid biosynthetic process; part of nuclear membrane organization) PMID:30975915; IEA; ISS; IBA

Identifier: GO:0009922
Synonyms: elongation of very long chain fatty acids activity; ELOVL; very-long-chain 3-ketoacyl-CoA synthase; very-long-chain 3-oxoacyl-CoA synthase; very-long-chain beta-ketoacyl-CoA synthase
Parent terms: is a acyltransferase activity, transferring groups other than amino-acyl groups
